# Prostate-macrophage

Organism: Homo sapiens
Source: Harmonizome dataset Tabula Sapiens Gene-Cell Associations
Set type: cell type
Association: gene-cell type associations by differential expression of gene across cell types
Measurement: gene expression by RNA-seq

macrophage from prostate associated with CL_0000235 (Tabula Sapiens)

Genes (100):
- GPR82 (G protein-coupled receptor 82)
- SIGLEC10 (sialic acid binding Ig like lectin 10)
- RGS1 (regulator of G protein signaling 1)
- PALD1 (phosphatase domain containing paladin 1)
- GPR34 (G protein-coupled receptor 34)
- FGF20 (fibroblast growth factor 20)
- IGSF21 (immunoglobin superfamily member 21)
- IL18 (interleukin 18)
- CLEC9A (C-type lectin domain containing 9A)
- ADORA3 (adenosine A3 receptor)
- EBI3 (Epstein-Barr virus induced 3)
- SIGLEC8 (sialic acid binding Ig like lectin 8)
- IER5 (immediate early response 5)
- ASCL4 (achaete-scute family bHLH transcription factor 4)
- CLEC4F (C-type lectin domain family 4 member F)
- HSPA6 (heat shock protein family A (Hsp70) member 6)
- GAL3ST4 (galactose-3-O-sulfotransferase 4)
- RGS10 (regulator of G protein signaling 10)
- ZFAND2A (zinc finger AN1-type containing 2A)
- RNASE6 (ribonuclease A family member 6)
- ADAMDEC1 (ADAM like decysin 1)
- CCL3L1 (C-C motif chemokine ligand 3 like 1)
- HLA-DQA2 (major histocompatibility complex, class II, DQ alpha 2)
- CCL4L2 (C-C motif chemokine ligand 4 like 2)
- NPFFR1 (neuropeptide FF receptor 1)
- TLR7 (toll like receptor 7)
- CD300A (CD300a molecule)
- ABI3 (ABI family member 3)
- PIK3R6 (phosphoinositide-3-kinase regulatory subunit 6)
- CX3CR1 (C-X3-C motif chemokine receptor 1)
- OTUD1 (OTU deubiquitinase 1)
- CSGALNACT1 (chondroitin sulfate N-acetylgalactosaminyltransferase 1)
- DOC2A (double C2 domain alpha)
- CSF1R (colony stimulating factor 1 receptor)
- IL12B (interleukin 12B)
- RNASET2 (ribonuclease T2)
- SGK1 (serum/glucocorticoid regulated kinase 1)
- HSPA1L (heat shock protein family A (Hsp70) member 1 like)
- HLA-DPA1 (major histocompatibility complex, class II, DP alpha 1)
- OGFRL1 (opioid growth factor receptor like 1)
- LPAR6 (lysophosphatidic acid receptor 6)
- MS4A4E (membrane spanning 4-domains A4E)
- HCLS1 (hematopoietic cell-specific Lyn substrate 1)
- ACTRT3 (actin related protein T3)
- SESN1 (sestrin 1)
- SLC2A5 (solute carrier family 2 member 5)
- EPB41L2 (erythrocyte membrane protein band 4.1 like 2)
- LPCAT2 (lysophosphatidylcholine acyltransferase 2)
- IFI30 (IFI30 lysosomal thiol reductase)
- MERTK (MER proto-oncogene, tyrosine kinase)
- DNAJA4 (DnaJ heat shock protein family (Hsp40) member A4)
- MAFB (MAF bZIP transcription factor B)
- TNFSF18 (TNF superfamily member 18)
- CCL3 (C-C motif chemokine ligand 3)
- PRDM1 (PR/SET domain 1)
- ELAVL4 (ELAV like RNA binding protein 4)
- IZUMO1 (izumo sperm-oocyte fusion 1)
- CD1E (CD1e molecule)
- FGL2 (fibrinogen like 2)
- EGR4 (early growth response 4)
- UTF1 (undifferentiated embryonic cell transcription factor 1)
- GPR84 (G protein-coupled receptor 84)
- FCGR2A (Fc gamma receptor IIa)
- DLEU7 (deleted in lymphocytic leukemia 7)
- TBXAS1 (thromboxane A synthase 1)
- ZNF846 (zinc finger protein 846)
- PSTPIP2 (proline-serine-threonine phosphatase interacting protein 2)
- IFNGR1 (interferon gamma receptor 1)
- LTC4S (leukotriene C4 synthase)
- CD1D (CD1d molecule)
- KCNK17 (potassium two pore domain channel subfamily K member 17)
- SAP30 (Sin3A associated protein 30)
- PHACTR1 (phosphatase and actin regulator 1)
- HTR7 (5-hydroxytryptamine receptor 7)
- ARHGAP22 (Rho GTPase activating protein 22)
- TNF (tumor necrosis factor)
- GPR155 (G protein-coupled receptor 155)
- TM6SF1 (transmembrane 6 superfamily member 1)
- SFMBT2 (Scm like with four mbt domains 2)
- ELMO1 (engulfment and cell motility 1)
- IL1RAP (interleukin 1 receptor accessory protein)
- SLC1A3 (solute carrier family 1 member 3)
- HERPUD1 (homocysteine inducible ER protein with ubiquitin like domain 1)
- CYSLTR2 (cysteinyl leukotriene receptor 2)
- P2RY12 (purinergic receptor P2Y12)
- MS4A6A (membrane spanning 4-domains A6A)
- CNPY3 (canopy FGF signaling regulator 3)
- HSPA1A (heat shock protein family A (Hsp70) member 1A)
- CELA1 (chymotrypsin like elastase 1)
- CD83 (CD83 molecule)
- SORL1 (sortilin related receptor 1)
- DOCK4 (dedicator of cytokinesis 4)
- TBC1D12 (TBC1 domain family member 12)
- APOC2 (apolipoprotein C2)
- DAGLB (diacylglycerol lipase beta)
- TVP23A (trans-golgi network vesicle protein 23 homolog A)
- GZF1 (GDNF inducible zinc finger protein 1)
- CEACAM4 (CEA cell adhesion molecule 4)
- ABHD15 (abhydrolase domain containing 15)
- RHBDF2 (rhomboid 5 homolog 2)
